Organism: Mus musculus
Source: Mouse Genome Informatics, Mammalian Phenotype annotations of single-gene genotypes

Genes whose perturbation gives this phenotype (2):
- Plvap (plasmalemma vesicle associated protein): Plvap<tm1.2Rvst>/Plvap<tm1.2Rvst> PMID:23237953
- Apoe (apolipoprotein E): Apoe<tm1Lmh>/Apoe<tm1Lmh> PMID:7772082; Apoe<tm1Unc>/Apoe<tm1Unc> PMID:11726538; Apoe<tm1(APOE*2)Mae>/Apoe<tm1(APOE*2)Mae> PMID:9649566; 5 more

Phenotype: xanthoma
a deposit of cholesterol rich material in a tissue, most often in the skin but also seen in tendons and in the brain
Identifier: MP:0003692
Parent terms: is a abnormal lipid homeostasis
